Organism: Rattus norvegicus
Source: Rat Genome Database disease ontology annotations
Evidence codes: ISO sequence orthology

Genes annotated directly (1):
- RT1-Bb (RT1 class II, locus Bb): ISO PMID:16053028

Disease: small fiber neuropathy
A neuropathy that solely or predominantly affects small myelinated A-delta (Aδ) fibers and unmyelinated C fibers resulting in sensory changes, autonomic dysfunction, or both. Common symptoms include burning, sharp and/or deep pain, allodynia, hyperalgesia, thermal and pinprick hypoesthesia, dry mouth, dry eyes, constipation, bladder incontinence, orthostatic dizziness, sexual dysfunction, red or white skin discoloration, or trouble sweating.
Identifier: DOID:0070701
Synonyms: SFN; small fiber neuropathies; Small Fibre Neuropathies; Small Fibre Neuropathy; small nerve fiber neuropathy
Parent terms: is a neuropathy
